Disease: adenosine deaminase deficiency
Species: Rattus norvegicus
Database: Alliance of Genome Resources disease annotations
Description: A severe combined immunodeficiency that is caused by a defective enzyme, adenosine deaminase (ADA), necessary for the breakdown of purines. Lack of ADA causes accumulation of dATP.
Identifier: DOID:5810
Synonyms: ADA; ADA deficiency; ADA-SCID; adenosine deaminase deficient severe combined immunodeficiency; adenosine deaminase-deficient severe combined immunodeficiency disease; agammaglobulinemia, Swiss type
Parent terms: is a agammaglobulinemia; is a severe combined immunodeficiency; is a purine-pyrimidine metabolic disorder
Evidence codes: IEA electronic annotation

Associated genes (1):
- Ada (adenosine deaminase): implicated via orthology, IEA based on ADA (Hsa), Ada (Mmu)
